# Unc_9 iModulon

Organism: Streptococcus pyogenes
Source: iModulonDB, dataset modulome
Method: independent component analysis of an RNA expression compendium
Expression variance explained: 2.43%

Member genes:
- opuAB (SP5448_00960): glycine/betaine ABC transporter permease [Amino acid transport and metabolism]
- SP5448_04740: membrane protein [Function unknown]
- SP5448_04745: membrane protein [Function unknown]
- SP5448_04750: membrane protein [Function unknown]
- SP5448_04755: stress response regulator Gls24 [Function unknown]
- SP5448_04760: hypothetical protein [Transcription]
- SP5448_04765: general stress protein [Cell wall/membrane/envelope biogenesis]
- mez_1 (SP5448_05425): malate dehydrogenase [Energy production and conversion]
- maeN (SP5448_05430): malate permease [Energy production and conversion]
- bglH (SP5448_07160): 6-phospho-beta-glucosidase [Carbohydrate transport and metabolism]
- SP5448_07165: PTS beta-glucoside transporter subunit IIABC [Carbohydrate transport and metabolism]
- licT (SP5448_07170): transcription antiterminator BglG [Transcription]
- ccpA (SP5448_07415): catabolite control protein A [Transcription]

Category: Uncharacterized
